Organism: Rattus norvegicus
Source: Rat Genome Database disease ontology annotations
Evidence codes: ISO sequence orthology

Genes annotated directly (3):
- Fam149b1 (family with sequence similarity 149, member B1): ISO from OMIM; ISO from ClinVar PMID:25741868
- Lsm7 (LSM7 homolog, U6 small nuclear RNA and mRNA degradation associated): ISO from ClinVar PMID:25741868
- Tbc1d32 (TBC1 domain family, member 32): ISO from ClinVar PMID:25741868

Disease: Joubert syndrome 36
A Joubert syndrome that is characterized by global developmental delay, ocular movement abnormalities, and mesoaxial polydactyly and that has material basis in homozygous mutation in the FAM149B1 gene on chromosome 10q22.2.
Identifier: DOID:0061338
Synonyms: FAM149B1-related disorder; JBTS36
Parent terms: is a autosomal recessive disease; is a Joubert syndrome
